# PMC9545041-PCMR-35-517-s007.xlsx-Up Down genes-Up Regulated N 1244

Organism: Homo sapiens
Source: Enrichr library Rummagene signatures
Set type: gene sets mined from supplementary tables of open-access papers
Resource: https://rummagene.com/

Labelled up (1226):
SCML4, ANAPC1, APOC4, WIPI1, ANKRD6, SREBF2, LNX2, GREB1, NUCLEOLIN, ST8SIA6, OSBPL1A, ATP5F1B, LGI3, KCNAB2, RENBP, MCM3, ZNF317, MCC, SLC49A4, GPR180, IFT81, CPN1, RAB5C, APEH, CLCN5,
PTCD1, DYNC1LI2, CHD1, PDSS1, FNIP2, MTERF1, ACACB, PPY, DAB2, PRMT7, ACY1, RAB32, DDX12P, SORD, PCCB, DUSP9, BHLHE41, SETDB2, PKLR, DYNC1I1, ATP6V1G1, ATP5F1C, SNRPD3, DNAI3, EIF3D,
BPTF, RCBTB1, WRNIP1, VPS18, NGLY1, CDK5R1, PLSCR1, NEDD9, IREB2, FARP2, CEACAM5, HMGXB3, SLC25A44, HIBCH, SERPINB9, IDH3A, RPUSD3, SLC7A4, XRRA1, MTMR10, PRPSAP1, DIPK1A, STRADA, SLC37A1, TGDS,
SEMA6A, MREG, MAP6D1, ASAH1, ZCCHC9, POLB, RPS6KA5, NUDT15, ZCCHC14, CS, DNMT3A, MTURN, MSI2, RINT1, AP3M2, PPAT, FANCI, CTTN, AFF3, PPFIA1, FAHD2B, BRCA1, ONECUT1, TMEM177, PARL,
LRCH1, EDNRB, EFTUD2, UQCRFS1, SESTD1, BCAS3, EAF1, RETREG3, IMPA1, ZNF24, NMT1, RNF19A, TFRC, ZBED4, RAB11FIP4, MIPEP, PRRT4, FAM174B, WNK2, SOX13, BTG3, DAAM2, KHSRP, LDLRAD3, SPIRE1,
WDSUB1, ST13, COPS8, COX5A, ATIC, BACE2, ATP10A, RAB6B, BTN2A3P, LYST, SLC7A6, CHD1L, HS1BP3, KCNIP3, RFC3, XPO1, MAT1A, ARV1, XPNPEP1, MLH1, SPSB1, MGAT5B, PTP4A1, MLXIP, WASHC2C,
CCDC47, PIP4K2A, ZNF394, NAT8B, ATP6V1C1, CYSLTR2, LSG1, BTN2A2, GPR157, RCHY1, IP6K3, SLC24A5, TOB1, PELI2, PTPN1, PLA2G6, CHKA, MYO1D, NIT2, ENTPD6, VLDLR, TTLL4, SPAG9, SGSH, DNAJC11,
GDPD5, PRELID2, DSTYK, GLOD4, SLC38A7, SRRD, HDAC4, HHAT, ARRB1, ACSL3, MAP7D2, TTYH2, DDX11, SAMM50, SFXN4, MAN2A2, FIGNL1, CIT, BAMBI, KCNG3, ADIPOR1, CDK8, SLC6A17, CROCC, VMA12,
CERK, HSDL1, GAB4, PARN, TRIM33, GSTP1, BNIP2, ABL2, RMND5A, TESK2, NDUFS2, TMEM201, OPHN1, VPS26C, ROPN1, TBX2, FARP1, PLXNC1, PWP1, MYO5A, CYP4V2, RAI1, LGALS3, TMEM94, VEPH1,
IL17D, ENTREP1, WASF3, DCDC2, KCP, MYO16, SLC35B4, MCOLN3, PSG4, HEXIM1, MITF, RAB27A, PLEKHH1, PHB1, RASEF, PIKFYVE, ESCO1, EPB41, TOMM40L, SLC16A6, NUP153, CCDC78, IL12RB2, SLC25A17, AHCYL2,
NAB2, PSG3, CYTH3, TMEM87A, CNOT9, DUSP10, CHST9, MRS2, PLCL1, IGDCC4, IGF2R, FBXO7, OMA1, GMPR, ANKRD28, PIP4K2B, MTHFD1, TMEM117, CITED1, UBE3A, POU3F1, ZNF689, IPO13, PROM1, OXSM,
PSPC1, RAVER2, NRBF2, PIGX, DZIP3, TRAK1, TMEM192, UBL3, SMPDL3A, ARFGEF2, CLN6, HAGHL, DDX25, CPOX, CYCS, PER3, AP1S3, CABLES1, C8orf44-SGK3, PDE3A, RAD51, TPD52, BORCS5, PITPNB, LONP2,
RETREG2, MOAP1, GZF1, LARS2, PHF23, CAT, ADAM23, POLQ, RANBP10, AGPS, TGFBR3, PIP4P2, ROBO2, DONSON, ST13P5, RIOX2, NEDD4L, DOCK7, ATM, ARL8B, NHLRC3, RHOQ, GNPTAB, DHX33, TFIP11,
KCNH1, SLC45A2, SLC24A4, TMCC2, RFC4, DYRK3, TMEM64, PSG7, FAH, RNLS, AFG3L2, CORO1C, RAB1A, QDPR, GTSE1, FGD4, FAM149A, COQ7, DVL2, LIAS, MYCBP2, TRAF5, NAT8, PRKCD, PCSK9,
DDTL, TMTC1, MLPH, UAP1L1, GPR143, PSG1, KLHL15, ARHGAP42, GAPDHS, P2RX4, ARIH1, KREMEN2, PDXDC2P, TMEM220, HPS4, SNX9, NOP56, MCF2, CRTAC1, DLGAP1, TRPM1, SLC15A4, GRAMD4, PPM1H, CGGBP1,
ITLN2, ANKRD39, ACYP1, TEKTIP1, VMA22, OPA1, GNPDA1, SNAPC5, CFAP61, UNC45A, CIAO2A, SYNE2, PLA1A, ST7, MTCH2, UBP1, CILK1, PPARGC1B, UNK, GALNT3, SNAP23, ATP5PF, SLC1A4, MAFF, HEXA,
ADIPOR2, JMJD6, SGK1, PDE8A, RAB5B, SCD, DCAF7, GALE, CHMP2B, CRY1, METTL1, TTC3, WDR81, DIP2C, NDUFA8, PIR, CLDN12, SLC43A3, CCDC51, WWP1, SLAMF7, KIT, PSEN2, CLTC, GRK3,
TEX15, HLTF, KIF3C, ATP7A, CLCN7, RAMACL, ALX1, IGSF11, CHST10, CDS2, TBC1D16, POLR3G, RASSF2, BBS5, PRDM7, ALDH4A1, SLC25A13, BRD1, ST3GAL6, KCNN2, TCFL5, LONRF1, OLFM1, AEN, FASN,
TBCD, URB1, SIRPA, HERC1, DDT, UBE2O, FOXRED2, NPC1, SIRAL2, MRPS7, UCK1, ANAPC5, ELF1, BMPR2, MED9, PDHA1, ANKRD9, ABCB5, DNAJA3, MXI1, PRKD3, BDH1, DIP2B, RAB9A, PARD6G,
FRRS1, PIK3R4, PCMT1, RNF14, PRP4K, CBR4, HSPA4, BCAN, TACO1, CACNA1H, ZFP92, MET, MRPS25, NUP93, L3MBTL4, POM121, SFI1, POLR1D, KIF23, DDI2, FAM81A, SHTN1, TDRD3, ACSL1, G3BP1,
DLAT, FASTKD1, CTNNB1, LARP4, PLAAT1, PODXL2, SNCA, MTIF2, PSG6, TLNRD1, COX11, TNS1, NDUFA6, XPO4, PRCD, ALDH1B1, STRADB, MTRR, NAT9, RRP1B, IVNS1ABP, GANC, STX18, VPS11, PIP4K2C,
RIPOR2, PHF7, ATP8A1, B3GLCT, ZFYVE16, NUDT19, VPS8, BFAR, HMG20A, KLF15, PLXNA1, CDC25A, NOAZFP, PLEKHB2, PLEKHF2, LRRC8B, SS18L1, SDCBP, HADHA, ABHD10, EPHA5, GGCT, DDX42, ARSG, QTRT2,
MDH1, DCT, PUS7, PAXIP1, ADGRG1, DLL3, NARS2, SLC44A3, IGF1R, RBM19, PROS1, CPEB1, NFYC, RAP2B, MBOAT1, HSPA12A, SLC25A32, RNF114, SIRT5, TPPP, BCL2L13, CLCN3, DUSP22, SPATS1, HDDC2,
MYO10, SKIC8, TGFBRAP1, SULT1C2, REPS1, MRPS30, EARS2, RABEP1, AKAP1, USP6, CCDC43, IDH1, BLM, VAV3, LNPK, PPP1R3D, RAMAC, PMPCB, VAT1, POMGNT1, GPM6B, GABRA5, MYO9B, YTHDF3, STAT5A,
ST6GALNAC3, INTS3, DAPK1, HSPH1, SLC6A8, HSPE1, FIG4, FAM234B, EIF5A2, SLC39A11, NHSL1, CHCHD3, POLR1A, CAPN3, LAMA1, CDC16, DCAF8, QPCTL, NPLOC4, TMEM138, NRG3, PIK3CB, CRTC3, GOLGA4, DCLK1,
SYT14, ATPAF1, GPNMB, RIPK4, HSPD1, EYA3, PSAP, TUB, KCNQ4, USP54, PSMG1, TNFRSF14, FN3K, BTBD1, SUPT5H, RGS1, SLC7A6OS, TSFM, CTNS, TDRD7, SOX6, CPT2, UCKL1, CARNMT1, DEPDC5,
ZNF704, RDH13, DTNB, CEACAM6, MICAL1, MRPL46, ARIH2, ENPP5, ME2, UGCG, ONECUT2, CHCHD6, PAX3, KCNJ13, TUBGCP4, UBA2, OSTM1, UBE4B, ATP5MC3, LRRC58, SPACA3, FSTL5, GPR19, ATP6V0A1, KIF1B,
KPNA2, ZC3H13, ACOX1, RRAGC, GGA2, SPRYD4, SLC25A33, AFF1, TMEM38B, ACADSB, STK32A, NDUFS1, AP1S2, DUSP3, LONRF3, PEBP1, METTL2B, KANK1, FAHD1, FBXO9, GLMP, MMP17, TSN, NUP205, CYGB,
NEU3, NIPA2, CYP27A1, RASD2, SNX30, LRMDA, MAP2K6, REV3L, RBM28, ICMT, NAGLU, ANO5, APOLD1, AVPI1, B4GALT5, HACD3, SUZ12, SPART, ADCY1, IMMT, RAD51C, KCTD7, UCHL5, PRKG2, AIFM1,
HELZ, RETSAT, SMPD2, CHAF1B, PLD1, TYRP1, BOLA3, POM121C, PFKFB2, STXBP1, PPTC7, COG1, ZBTB33, FBXL4, PHACTR1, HEATR5B, HES6, SUPT6H, HTR3B, NDUFB5, MTMR4, KCNQ5, GPRC5B, RLBP1, NEU1,
NPHP4, PIK3CD, INCENP, GPD1L, MCCC1, RTN4IP1, PRDM9, FAM124A, MOCOS, RNF6, HDHD5, PFKM, NAP1L4, SLC39A6, ROPN1B, BIRC7, SDHB, ANXA5, VPS53, BCL2A1, CREBL2, HEATR5A, LDB3, NAV2, MRPS5,
FAM167B, ABHD3, UQCRFS1P1, EIF4A3, HSBP1L1, RIMS4, GCNT2, IRF4, PYGL, IGSF8, MINDY3, OTX1, PGBD5, SDHAF3, SLC25A15, METTL2A, NPAT, SLC16A10, DDIT4L, CC2D1B, COPA, PSME3, SLC25A5, TIMP2, FAM161A,
RNF144B, PPP1R3B, TMEM33, PEX1, PTGR3, PDXDC1, DOCK9, MTX2, NUP50, TIGAR, ARFGAP1, DDB1, MAP4K3, RREB1, ETV5, SESN1, PAK4, MSRB2, RAB38, ELP2, OXNAD1, WIPF3, NDUFA10, ADSL, TMEM60,
ANKRD44, ATP6V1B2, USP12, SLC25A23, NEMP1, TBC1D7, NUDT17, AP3D1, WDR12, MOCS1, NKIRAS1, NDUFB3, TMEM170B, AHCYL1, SPG21, ABCA5, FANCD2, HIGD1A, AARS2, SORT1, MYLIP, PIGH, DTNBP1, SLC25A30, CDK5RAP2,
RAPGEF1, ENTHD1, PLEKHO2, CA8, MDC1, CDYL, ADAM11, G3BP2, PRTG, NAPG, METTL9, CBX8, CAPN7, PPARGC1A, KIN, TMEM51, EEIG2, APOO, CLASP2, PITRM1, POLG, GDAP1, SLC44A1, SOAT1, PKD1L1,
SEC14L1, SF3A1, PRODH, CEACAM1, RBPMS2, ARHGEF7, CIPC, PIK3R3, TM7SF3, BPHL, GNA13, CELF2, ABCC5, DTWD2, PECR, NDUFAF4, ALDH1A1, STX3, NARS1, ZBTB24, DRG1, CHMP1B, SPR, BMPR1B, SLC7A8,
SPRING1, PARVB, VXN, SLC67A2, ATP1A1, RUFY3, WASHC2A, E2F6, TRAK2, SLC5A10, CDK4, PSG8, CDH7, ESCO2, NADK, COQ3, TRAF3IP2, RASSF3, NT5DC1, DNAJC13, LACTB2, DFFA, MESD, PTTG1IP, RNMT,
TRIM37, CNDP2, MAP3K11, CRTAP, PSMA7, GRSF1, SMCR8, HTR2B, HACL2, FAM53B, AHCY, DCTPP1, TEX2, ENOPH1, BCL2, PTPRM, KTI12, PDZRN3, M6PR, RAB7A, PSG9, SLC26A11, POGK, ALDH9A1, PTCD3,
PLEKHA5, ATP6V1H, RAB17, STOM, SNCB, ILKAP, ITGB1BP1, UBB, OTUD3, FASTKD2, FXN, DIPK1B, ACCSL, ACTG1, BYSL, LDHB, E2F3, ABCD1, CEACAM7, NRTN, FGD1, AK2, AKIRIN1, SRPK2, MMP8,
ACTR8, NR4A3, NT5DC3, GPAT4, USP8, BTN2A1, DMXL2, MORC1, CPA2, ACAP2, KAT2B, FRMD4B, CAB39L, MGST3, TTC39A, TMEM144, SFMBT1, AMDHD2, MTFMT, H2AZ1, DERA, KPNA1, TRPM7, USP32, SGCD,
USP36, ACO2, IP6K1, VDAC1, HEBP1, GJA3, MARS2, RPP25, MAP3K3, MACIR, ABHD6, MFAP3L, GPR161, MRPL44, FLYWCH1, NCAPG, MTOR, USP48, MLX, BRIP1, DRC4, PPFIBP2, NPM2, TOMM7, STOX2,
PSMD12, PSMB7, LRPPRC, YTHDF2, TACC1, P2RX7, LIG1, PHLPP1, HPGD, CYP51A1, CPEB2, SMS, STK38L, SETMAR, ATP11A, SACM1L, LZTS1, BBS4, OSBPL9, PDCD7, SNX4, ACADM, RAP1GAP, EPS15, SWAP70,
GFM1, EIF2B5, PACSIN2, HSF4, TYRO3, SNX8, ZNF706, TP53RK, RNF144A, DDX11L8, MTHFS, WDR43, GYPC, RAB3A, MAPK4, PEPD, WDFY1, XRCC6, SGK3, UTP18, DNAJA4, RNFT1, RXYLT1, RGS12, RTN4R,
TIMM50, EML4, SUCLG1, BLTP3A, ZNF326, CRACD, HRK, POLDIP2, RUNX3, FASTKD5, NUFIP2, ANKRD27, ZNF280B, ZNF697, FYCO1, ARID1B, AMMECR1L, ATP5F1A, MPPED2, HPS3, ARPP19, RNF4, RRAGD, POM121B, RAN,
TSPAN10, NANOS1, GPR85, GSTO1, OTUD7B, VPS33B, CA14, NDUFA5, GUF1, JARID2, ADGRA3, EEIG1, BAIAP2, SLC19A2, SLC25A4, GMNN, YTHDF1, YOD1, NIN, MLANA, PISD, GABRB3, IQGAP1, ILRUN, MAD2L1BP,
ZFYVE26, DIPK1C, TFAP2A, ST13P4, GPR137B, MRPS28, ATP5PO, TULP4, PLEKHG3, OCA2, TMEM98, TMEM161B, PSMD11, EPM2A, STARD7, HPDL, UBE2G2, PLB1, SHANK3, CARMIL1, PAG1, HADH, SCARB1, CDK2, SLC25A16,
PTRH2, FAM91A1, GM2A, CDK12, PBRM1, CBX4, HADHB, BEST1, ATP7B, FMN1, PANK4, CLPX, ZFAND6, DLD, RGS20, SAT1, RAB29, BAAT, ITPKB, PRUNE2, ATP6V1A, DCPH1, BLTP2, DHRS11, MED15,
ITLN1, LHFPL1, RNF19B, RSAD1, TBC1D14, SLC31A1, LIG3, TTF2, WBP11, MBP, BNC2, SMG5, RBAK, GAS2L3, PDE3B, TRIM63, ATP6V0D2, SLC11A2, EVC, MRPL35, TNFAIP3, WDR91, UMPS, QPCT, TMEM268,
ATP6V1E1, NEFH, TYR, ZNF703, YWHAH, SLC25A25, ISG20, GAB2, VARS2, INPP4B, IL6R, CHCHD4, NUP58, OMG, EIF4EBP3, TSPAN14, FAHD2A, XYLB, TMEM97, SNX25, RDH8, ASRGL1, STX7, PSCA, PMEL,
HIP1R

Study: PMC9545041
